Organism: Mus musculus
Source: miEAA, NPInter mature

microRNAs (6):
mmu-miR-1897-3p mmu-miR-6240 mmu-miR-1969 mmu-miR-127-3p mmu-miR-671-3p mmu-miR-713

microRNA set: Dstn
